developmental growth (GO:0048589)
Homo sapiens, miEAA, GO Annotations indirect mature

microRNAs (172):
hsa-miR-484, hsa-miR-410-3p, hsa-miR-4643, hsa-miR-122b-3p, hsa-miR-6819-5p, hsa-miR-199b-3p, hsa-miR-1285-5p, hsa-miR-199a-3p, hsa-miR-34c-5p, hsa-miR-376a-3p, hsa-miR-656-3p, hsa-miR-1468-3p, hsa-miR-342-5p, hsa-miR-8063, hsa-miR-190a-3p, hsa-miR-4260, hsa-miR-155-5p, hsa-miR-223-5p, hsa-miR-17-5p, hsa-miR-3664-3p, hsa-miR-6769a-5p, hsa-miR-31-5p, hsa-miR-376b-3p, hsa-miR-21-5p, hsa-miR-335-5p,
hsa-miR-125a-3p, hsa-miR-5572, hsa-miR-374b-5p, hsa-miR-4274, hsa-miR-203a-3p, hsa-miR-4666b, hsa-miR-219b-5p, hsa-miR-3170, hsa-miR-211-3p, hsa-miR-4735-3p, hsa-miR-324-3p, hsa-miR-18b-5p, hsa-miR-4768-3p, hsa-miR-759, hsa-miR-495-5p, hsa-miR-6847-3p, hsa-miR-449b-5p, hsa-miR-7159-5p, hsa-miR-421, hsa-miR-1299, hsa-let-7b-5p, hsa-miR-4664-5p, hsa-miR-331-3p, hsa-miR-4642, hsa-miR-448,
hsa-miR-210-3p, hsa-miR-6838-3p, hsa-miR-425-3p, hsa-miR-130b-3p, hsa-miR-30d-5p, hsa-miR-654-5p, hsa-miR-95-5p, hsa-miR-548au-3p, hsa-miR-1252-3p, hsa-miR-466, hsa-miR-450a-2-3p, hsa-miR-6747-5p, hsa-miR-6769b-5p, hsa-miR-136-5p, hsa-miR-6867-5p, hsa-miR-6793-3p, hsa-miR-6755-5p, hsa-miR-30b-5p, hsa-miR-6842-3p, hsa-miR-1277-5p, hsa-miR-205-5p, hsa-miR-574-5p, hsa-miR-4639-5p, hsa-miR-3650, hsa-miR-6786-3p,
hsa-miR-6804-5p, hsa-miR-3978, hsa-miR-208a-5p, hsa-miR-212-5p, hsa-miR-34a-5p, hsa-miR-3129-5p, hsa-miR-5011-5p, hsa-miR-4789-3p, hsa-miR-3665, hsa-miR-532-3p, hsa-miR-5692c, hsa-miR-184, hsa-miR-18a-3p, hsa-miR-20b-5p, hsa-miR-615-3p, hsa-miR-374a-5p, hsa-miR-769-3p, hsa-miR-142-3p, hsa-miR-92a-2-5p, hsa-miR-4270, hsa-miR-875-3p, hsa-let-7a-5p, hsa-miR-3127-5p, hsa-miR-369-3p, hsa-miR-432-5p,
hsa-miR-218-5p, hsa-miR-5692a, hsa-miR-4793-5p, hsa-miR-33a-5p, hsa-miR-320b, hsa-miR-5706, hsa-miR-188-3p, hsa-miR-519d-3p, hsa-miR-6737-5p, hsa-miR-20a-5p, hsa-miR-4651, hsa-miR-6771-5p, hsa-miR-6762-3p, hsa-miR-3936, hsa-miR-18a-5p, hsa-miR-3678-3p, hsa-miR-539-3p, hsa-miR-4748, hsa-miR-432-3p, hsa-miR-21-3p, hsa-miR-942-3p, hsa-miR-148b-3p, hsa-miR-26b-5p, hsa-miR-1-3p, hsa-miR-4433a-3p,
hsa-miR-500a-5p, hsa-miR-4760-3p, hsa-miR-383-5p, hsa-miR-4782-5p, hsa-miR-3622b-5p, hsa-miR-664a-3p, hsa-miR-4455, hsa-miR-505-3p, hsa-miR-888-3p, hsa-miR-485-3p, hsa-miR-106b-5p, hsa-miR-5692b, hsa-miR-4441, hsa-miR-208b-5p, hsa-miR-6868-3p, hsa-miR-5584-5p, hsa-miR-5196-3p, hsa-miR-4540, hsa-miR-6812-5p, hsa-miR-148a-3p, hsa-miR-20a-3p, hsa-miR-5680, hsa-miR-4280, hsa-miR-4464, hsa-miR-647,
hsa-let-7c-3p, hsa-miR-608, hsa-miR-183-5p, hsa-miR-4519, hsa-miR-604, hsa-miR-377-5p, hsa-miR-516b-5p, hsa-miR-2467-3p, hsa-miR-541-3p, hsa-miR-152-3p, hsa-miR-6754-5p, hsa-miR-6073, hsa-miR-148a-5p, hsa-miR-33b-5p, hsa-miR-6740-5p, hsa-miR-93-5p, hsa-miR-449a, hsa-miR-6128, hsa-miR-320a-3p, hsa-miR-6855-5p, hsa-miR-4802-3p, hsa-miR-4738-5p
